Organism: Homo sapiens
Source: Rat Genome Database disease ontology annotations
Evidence codes: EXP inferred from experiment; IAGP association of genotype and phenotype; ISS sequence or structural similarity

Genes annotated directly (1):
- CLN5 (CLN5 lysosomal BMP synthase): EXP from CTD; IAGP from ClinVar; IAGP from OMIM; 16 more

Disease: neuronal ceroid lipofuscinosis 5
A neuronal ceroid lipofuscinosis that is characterized by lipopigment patterns with mixed combinations of 'granular,' 'curvilinear,' and 'fingerprint' profiles, progressive dementia, seizures, and progressive visual failure and has material basis in homozygous or compound heterozygous mutation in the CLN5 gene on chromosome 13q22.
Identifier: DOID:0110728
Synonyms: CLN5; CLN5-RELATED DISORDER; neuronal ceroid lipofuscinosis 5, variable age at onset; neuronal ceroid lipofuscinosis 5 variable age of onset
Parent terms: is a autosomal recessive disease; is a neuronal ceroid lipofuscinosis
